Organism: Gallus gallus
Source: Gene Ontology annotations
Aspect: biological process
Evidence codes: IEA electronic annotation

Genes annotated directly (3):
- NEDD4 (NEDD4 E3 ubiquitin protein ligase): involved in, IEA
- NR3C1 (nuclear receptor subfamily 3 group C member 1): involved in, IEA
- YWHAH (tyrosine 3-monooxygenase/tryptophan 5-monooxygenase activation protein eta): involved in, IEA

GO term: nuclear receptor-mediated glucocorticoid signaling pathway
A nuclear receptor-mediated signaling pathway initiated by a glucocorticoid binding to an intracellular receptor of the nuclear receptor protein family, and ending with regulation of a downstream cellular process, e.g. transcription.
Identifier: GO:0042921
Synonyms: intracellular glucocorticoid receptor signaling pathway
Parent terms: is a nuclear receptor-mediated corticosteroid signaling pathway
